# P11.a

Organism: Caenorhabditis elegans
Source: Alliance of Genome Resources curated wild-type expression

descendent cell of P11, anterior

Genes expressed here (6):
- ceh-6 (Homeobox protein ceh-6): (Nematoda Life Stage, immunohistochemistry) PMID:11171402
- cki-1 (Cyclin-dependent kinase inhibitor 1): (Nematoda Life Stage, in situ reporter) PMID:9716524
- mab-5 (Homeobox protein mab-5): (Nematoda Life Stage, immunohistochemistry) PMID:8103754
- mig-5 (Segment polarity protein dishevelled homolog mig-5): (Nematoda Life Stage, in situ reporter) PMID:16899238
- nlp-26 (Neuropeptide-Like Protein): (L2 larva Ce, in situ reporter) PMID:32439759; (L3 larva Ce, in situ reporter) PMID:32439759
- ref-2 (Zinc finger transcription factor ref-2): (Nematoda Life Stage, immunohistochemistry) PMID:12091304

Identifier: WBbt:0006887
Parent terms: is a post-embryonic cell
